thalian-diol desaturase activity
Arabidopsis thaliana, Gene Ontology annotations

Catalysis of the reaction: a thalian-diol = a desaturated thalian-diol. This reaction is the introduction of a double bond to a thalian-diol molecule at carbon 15.

Identifier: GO:0080004
Parent terms: is a oxidoreductase activity, acting on paired donors, with incorporation or reduction of molecular oxygen
Aspect: molecular function
Evidence codes: IMP mutant phenotype

Genes annotated directly (1):
- CYP705A5 (cytochrome P450, family 705, subfamily A, polypeptide 5): enables, IMP PMID:18356490
